# mitochondrial complex IV deficiency nuclear type 13

Organism: Drosophila melanogaster
Source: Alliance of Genome Resources disease annotations
Evidence codes: IEA electronic annotation

A COX deficiency, infantile mitochondrial myopathy that has material basis in homozygous or compound heterozygous mutation in the COA6 gene on chromosome 1q42.

Associated genes (1):
- CG42376 (uncharacterized protein): implicated via orthology, IEA based on COA6 (Hsa)

Identifier: DOID:0080360
Synonyms: CEMCOX4; COA6-RELATED CONDITION; fatal infantile cardioencephalomyopathy due to cytochrome c oxidase (COX) deficiency-4; fatal infantile cardioencephalomyopathy due to cytochrome c oxidase deficiency 4; MC4DN13
Parent terms: is a COX deficiency, infantile mitochondrial myopathy; is a autosomal recessive disease
